protein export from nucleus
Homo sapiens, Harmonizome dataset GO Biological Process Annotations 2023

The directed movement of a protein from the nucleus into the cytoplasm. (Gene Ontology, GO_0006611)

Link: http://amigo.geneontology.org/amigo/term/GO_0006611
Set type: biological process
Association: gene-biological process associations from curated gene annotations
Measurement: association by literature curation

Genes (27):
TPR, RANBP3L, SMURF1, RANBP3, XPO4, NUP214, CSE1L, CALR, CCHCR1, XPO7, STRADB, RANBP17, STRADA, XPO1, RAN, XPO5, STYX, NUP42, CHP1, EGR2, TGFB1, XPO6, DUSP16, ANKLE1, PKD1,
DESI1, NUTF2
